Organism: Homo sapiens
Source: Harmonizome dataset CCLE Cell Line Gene Expression Profiles
Set type: cell line
Association: gene-cell line associations by differential expression of gene across cell lines
Measurement: gene expression by microarray

High expression (605):
PROZ ZNF101 UBASH3A KRT72 ELOVL4 TRDMT1 USP44 SPACA9 TIGD4 TTF1 ASIC1 MKI67 CCDC15 TMIGD2 SLC18A2 KRT73 NPHP4 BCLAF3 APBB1 DOCK8 ZBED3 CEACAM21 H3C7 CEP57 SMC2
NEIL3 TOX KRT2 RBM15 TTK RETN MATN4 KCTD19 BUB1B KIF11 RFC1 GTF3C5 POLG FBXO25 RCBTB2 RELL2 LCK RAB8B CEP63 SOAT2 H4C6 CCR9 LOC100130503 ARMC2 CD8A
DBH-AS1 CD2 DFFB OGN H3C3 BARD1 BAP1 SCAI LY6H APOL3 LY9 HADH STAG2 CCNA2 SRBD1 NUCB2 CHD1 H1-5 PLCH1 ATXN7 ITM2A IGHV1-2 PURA PRKCQ CXorf65
CENPE RFXAP NR2C2 PDE7A TRIM36 DIAPH1 DRP2 ERAP1 TRAT1 USP20 LINC00528 ACAP1 ABHD18 SRGAP3 BCORP1 KIF14 CEP57L1 TFDP2 ITIH4 UCP1 FLJ16779 CD1E GZMM HEPACAM SH2D1A
EPHA1 BRCA2 RBM33 PTP4A2 CDKN2D CTCF SAXO4 RAD21-AS1 TMPO ARMC12 H2AZ1 NKAIN4 SLAMF8 CA5B PIKFYVE SPNS3 NCR3 TSPYL6 RNF44 GPR65 PPP1R1C SLC7A3 CHMP7 NEMP2 IGHMBP2
RUNX1 STRN GRK3 PBRM1 CCKBR FAM111A PYHIN1 RBMX CASC15 TTC16 ITK ALDH1A2 DDX4 ARHGAP19-SLIT1 ARHGEF10 TNNT3 ZBED4 ZNF493 PLEKHA8P1 PREX2 LAIR1 DCP2 RAVER2 YTHDC2 CD3E
DCAF5 KIF15 KLRB1 KRT1 CD1B SLIT1 PVRIG HMGB2 GBP5 JAML ARHGAP19 TCF7 ZAP70 RRN3P3 LBR RAD21 KLHDC1 CUL3 PTGDR2 H4C2 ZXDC ZNF292 SMC4 H4C13 ANKRD18A
NICN1 S1PR3 SRSF10 HEMGN ZNF831 PDE6H H3C1 PCM1 ZGRF1 MXD3 ADAM33 CD3D EXOSC9 NRN1 LDLRAD4 DENND2D RANBP9 GTF2B CEP120 ANTKMT CPSF6 ATF7IP2 LOC100507600 CD1A BCL11B
ADA CCR8 SEPTIN1 ARHGAP15 PRP4K DOK2 KIF21B SIRPG CXCR4 CGGBP1 CFAP20 SP1 PPM1M SEMA4D TRAF3IP3 SREK1IP1 ORAI1 ZNF519 CYP46A1 LIN54 VRK1 SAP30L CD6 PLXDC1 DEF6
C4orf46 FAM13A-AS1 CCR4 MROH8 CRNDE RAD54L CARF OMG RASGRP1 BOLL CTAGE1 C9orf40 CHRNA6 RGL4 HACD4 ARHGEF6 GNA15 LAT ZNF512 OGDHL SREK1 TASOR MCM6 OSBPL8 DRAXIN
LRR1 ELOVL5 HNRNPA3 H3C2 ABTB3 VPS13A HSD11B1 RORB FANCI H3C11 LEPROTL1 ANKRD46 PHGDH SLA AHSA2P ZNF718 CDK5RAP3 N4BP2 NEDD1 SLC39A8 RHOH TSHR SLTM DGKE EZH2
PRKCH NINJ2 C21orf58 TBC1D31 UBE3A GIMAP7 DHX15 CEP152 PRPF38B MSL2 NRF1 TRIM35 FBXO5 PTPRC C14orf39 NDST3 H2BC3 CLEC4D NUDT9P1 SNRK METTL21EP SYNRG GNRH1 RNASEH2B ASF1A
CEP128 MSH2 HHIP LRRC40 SMIM24 CENPU NFATC3 CD247 CD5 NCAPH TLX2 H2AC4 GPHN DSCC1 ABCG1 SIVA1 BTN3A2 ZNF491 FYB1 LCP2 MDC1 ZRANB2 AMY2B LINC00852 CHI3L2
LOC100505501 ZSCAN29 NCAPH2 RDM1 PPM1A H3C8 TESPA1 ZBTB21 TMEM71 ASXL2 NTNG2 JAKMIP1 ANP32B AAK1 PPIL3 LOC100506844 POLQ ZNRF1 RFESD TNRC6C TAS2R5 IFNL1 CYFIP2 DNA2 RHEX
KLKB1 CMTM2 PTPN22 HMGB1 MSANTD2 TSPAN7 CHTOP LCP1 LOC100131347 RBM10 SLAMF1 CCAR2 RORC ATAD2B PILRA SNTG2 CEP135 TCF20 RNF166 HCFC1 SH3GL3 GZMA GIMAP2 TEX19 SMYD2
TMC8 GML FLT3LG HAR1A IQCB1 R3HDM1 KRT74 IL2RG TRBC2 DENND1C LRRC58 ZNF236 PUM2 ARPP21 GIMAP6 GIMAP1 ZBTB14 TENT2 PCNX2 TM6SF1 HIVEP2 NUSAP1 SEC31B CNOT10 PAG1
INO80D AFF2 RPGR ZFP1 CNOT6L SPC25 FYN CD3G CHCHD7 CEBPE SOCS4 LOC729296 CD8B NT5M KAT6A ANXA2R TXLNGY MLLT6 THEMIS CARMIL2 PCLAF FMNL3 H4C4 CASD1 RRP9
PDS5B CD7 WDR64 CTDSPL2 ALG10B SEPHS1 DLGAP5 GPR174 DICER1 SEPTIN6 DYRK1A NRROS ATAD2 CDCA7 MAP3K7 MGAT4A C17orf67 RPA4 LEF1 NFATC1 HELZ SLC13A1 PCF11 NCOR1 PSD4
KIF2C GRAP2 H2BC14 GMFG LIN28B ATXN2L LOC283693 CNTRL LOC100506374 BPTF STAMBPL1 CEP85L TCF24 USP47 USP9Y YPEL1 H4C5 GOLGA2P5 WDHD1 SELL KLHL32 ATP2B3 PTGR3 HMBOX1 IL17RA
CENPC ZBTB2 KIF2A PELI2 THAP2 CTRL IPCEF1 DGKA LIG4 ABHD17B ITGB3BP ATM DDX46 ZNF540 TTI2 MCM3 SRSF6 ARHGAP11A GCNA TBC1D10C B4GALT6 PRKD2 CDK1 CENPQ PTAR1
CCDC14 IMPA1 CCDC34 ZKSCAN2 ZNF18 CDCA7L SBF1 LIG1 MYSM1 FRG1 SCML2 VAV1 MRFAP1L1 H2BC8 HYCC2 PNN HNRNPA2B1 STARD9 GEN1 ADGRB2 ESPL1 OSBPL5 KIF22 CCDC136 USP45
RAP1GDS1 NDUFB4 HACE1 IL26 CYP2U1 SMARCC2 DIDO1 WDR76 FAM149A LOC283038 RBCK1 ST20 PPP1R3B EDEM1 PI4K2B EVL NEDD4 TUBB MGC34800 TOGARAM2 RFX5 UBR5 HCG27 LOC100506124 OR1A2
MYO1G TNFAIP8 CD96 AOAH STAT5B RAD51AP1 PTPRCAP TBC1D4 ICOS CD28 ATG9B POLE HCST YTHDC1 BUB3 KCNK17 DCUN1D5 WWOX PRPF8 CCNB2 MTBP ERI1 P2RY10 RAP1GAP2 FKBP5
PLCG1 SAP25 ADA2 SAYSD1 PTPN7 VPREB1 MAD2L2 HMGN5 HNRNPD SHPRH RASA2 IFI16 LST1 MAPRE2 HEATR9 SLC14A2 PIK3R5 ANKRD36BP2 SLAMF6 GTSE1 RUNX1-IT1 ANKRD31 VANGL1 ZBTB44 HASPIN
YBX2 ZNF678 RSL24D1 SMC5 KHDC1

Low expression (328):
TCF25, TK1, GORASP1, TAFA1, C17orf58, B4GALT2, LRRC25, VPS37B, COMMD5, CNPY2, MYH13, TMEM223, FANK1, MAPK12, LOC100127974, CHRNA1, TBK1, ECPAS, FGF23, FAM219B, TTC38, POLL, BCL2L2, DDN, SLC25A13,
DPCD, CSTB, CDC42BPB, PEX10, SLC39A1, SLC66A1, CLCC1, HSPA12B, RIPPLY3, BMAL1, LITAF, ECI1, TRAPPC2L, LOC400099, PHLDB1, RHBDF2, PHF10, FAM225A, TMEM208, SLC35B1, NUAK2, MPST, NRXN1, G6PC3, C11orf24,
DUSP23, ZNF562, PHTF1, ARHGEF12, SEMA4C, ID2, SLC2A4RG, NSMF, AGPAT3, EMG1, RBMY3AP, EXD1, EPN2, GNE, TSEN34, IFNGR2, FTHL17, NAT2, NEIL2, KLF3, ROR2, PCGF2, GHRH, TRIM50, SMAD7,
SCARB2, COA7, ZNF555, ZSCAN20, TCF21, NACC2, TST, ZNF268, ZC3H12C, KLHL36, SPI1, B4GALT7, SHISA8, MICAL3, LILRB4, DEFA4, HOXA-AS3, YIPF6, LOC100507630, AKT1S1, VTI1B, PATE1, PSEN2, TMEM62, ZSCAN9,
PPP1R16A, ZNF334, RIPK2, SH2D4B, TMEM147, NAGLU, METTL1, CHLSN, LYPD5, VPS37C, DOCK1, ABHD4, MICOS13, CFAP126, RARA, SPRYD7, LOC100505592, ZNF768, PTEN, MARCKS, C20orf141, TLCD1, LAMA1, SELENON, ECHS1,
ASZ1, DEF8, BCL7C, BCKDK, ZNF629, HEMK2, TPD52L2, RD3, DTX3, MTX3, LAMC1, SGK2, GFUS, NPTXR, UPK3A, STUB1, OSBPL10, SLC2A8, OPRD1, SLC52A2, MYDGF, C8orf82, CTSA, TUFT1, MRPL24,
CCDC121, PPIL6, ZBTB7B, EI24, MANBAL, ZNF30, TMEM132A, TP53I3, PLOD3, MCL1, TTC12, ZFHX3, ATP6V0A1, TM9SF1, CST2, SQSTM1, NSAP11, PIGF, NCS1, EFHB, CIMAP1B, IGHV3-7, COPS7A, SYNPO, NFIC,
FCHO2, LY6D, AFMID, COQ2, MTERF2, HTRA3, IRGC, TMEM63B, CPT1C, EVI5, COL6A6, MYBPC1, MYLK3, EGLN1, CD276, TJP1, DYNLT1, SPR, SORCS3, NBEAL1, RHOB, DAD1, FAIM, GADD45A, PSENEN,
FAM50A, NEK4, COA4, PSMB5, SOCS6, MRPL40, LOC100652824, SLC39A7, CCDC47, METRNL, PLXNB2, ANAPC11, UEVLD, UNC13A, CHCHD5, RAB4A, SERPIND1, GYPE, CLCNKB, TP53BP1, LCN1, ACOT9, HEATR5A, HSP90B1, PRKAG2,
MAGEB2, YIF1A, NOX4, LAMTOR1, DRC4, CETN2, GRN, CLBA1, NOL3, LOC100129617, SAT2, MRPL49, RPS6KA4, CSKMT, LMNA, LGALS3, SNCG, CDKN1A, EPHX1, TTTY14, DNLZ, MORN2, FNDC3B, CLPTM1, GNA11,
SEC23IP, TUBBP5, PHPT1, MGST3, SUMF1, FLVCR2, GGCX, GNPTG, WDR73, SLC35B2, DHX32, ADGRF1, ENTPD3, SPRYD4, ZFP57, VSIG2, PYCR3, CABLES1, DALRD3, ULBP3, ISLR2, ACP2, MNS1, TSPAN31, MYH8,
COMMD4, RASGRF1, CD63, FLJ20712, PUS7, LAPTM4B, OLIG2, OSBP2, SPATA17, TNK2, PCDHB7, LOC441666, CD151, LOC100505666, ZFYVE28, MPP3, OLFML2A, ATP2A2, CACNA1A, HOXC8, NFKBIZ, CCDC50, NPHP1, SERPINB6, RAB9A,
DENND5A, FOXP3, AOPEP, DOLK, HES1, RNASE1, EDF1, DOCK6, CAPS2, ZNF358, ACTL10, PEA15, SAMHD1, TTC41P, C10orf71, SMUG1, NPPA, NUDT19, NAXE, PTGR1, LOC100506558, TMED9, TPCN1, CBY1, SUOX,
MYOF, POLR2L, TNFRSF12A

Set: KE37
Human T cell leukemia cell line; established from a 27-year-old man with acute lymphoblastic leukemia (ALL) in 1979. (BRENDA Tissue and Enzyme Source Ontology, BTO_0002547)
